GO term: negative regulation of ossification
Species: Sus scrofa
Database: Gene Ontology annotations
Description: Any process that stops, prevents, or reduces the frequency, rate or extent of ossification, the formation of bone or of a bony substance or the conversion of fibrous tissue or of cartilage into bone or a bony substance.
Identifier: GO:0030279
Synonyms: down regulation of ossification; down-regulation of ossification; downregulation of ossification; negative regulation of bone biosynthesis; negative regulation of bone formation
Parent terms: is a regulation of ossification; is a negative regulation of multicellular organismal process
Regulates: negatively regulates ossification
Child terms with annotated genes: negative regulation of bone mineralization (9)
Aspect: biological process
Evidence codes: IEA electronic annotation; ISS sequence or structural similarity

Genes annotated directly (2):
- MEF2C (myocyte enhancer factor 2C): involved in, ISS
- SOX9 (SRY-box transcription factor 9): involved in, IEA; ISS

Genes annotated directly: involved in, IEA (14):
ACVR1B, SMAD7, KREMEN1, TMEM53, NOTCH1, LRP4, SFRP1, CHSY1, MDK, SMAD2, HIF1A, GDF10, KREMEN2, SMAD6

Further genes annotated to more specific terms (9):
- A0A8W4FHE4
- AHSG (alpha 2-HS glycoprotein)
- CCR1 (C-C motif chemokine receptor 1)
- FGF23 (fibroblast growth factor 23)
- GREM1 (gremlin 1, DAN family BMP antagonist)
- PTK2B (protein tyrosine kinase 2 beta)
- RFLNA (refilin A)
- RFLNB (refilin B)
- SRGN (serglycin)
